# presynaptic active zone

Organism: Bos taurus
Source: Gene Ontology annotations
Aspect: cellular component
Evidence codes: IBA biological aspect of ancestor; IEA electronic annotation; ISS sequence or structural similarity

A specialized region of the plasma membrane and cell cortex of a presynaptic neuron; encompasses a region of the plasma membrane where synaptic vesicles dock and fuse, and a specialized cortical cytoskeletal matrix.

Genes annotated directly (10):
- VPS11 (VPS11 core subunit of CORVET and HOPS complexes): is active in, IEA
- TRIO (trio Rho guanine nucleotide exchange factor): is active in, IEA
- EGFLAM (EGF like, fibronectin type III and laminin G domains): located in, IEA; ISS
- SYP (synaptophysin): is active in, IBA; IEA
- TRAPPC4 (trafficking protein particle complex subunit 4): is active in, IEA
- GAD1 (glutamate decarboxylase 1): is active in, IBA
- TPRG1L (tumor protein p63 regulated 1 like): located in, ISS; IEA
- RAB3A (RAB3A, member RAS oncogene family): located in, ISS
- F1N5A3: is active in, IBA
- PPFIA3 (PTPRF interacting protein alpha 3): is active in, IBA; IEA

Genes annotated directly: located in, IEA (7):
- BSN (bassoon presynaptic cytomatrix protein)
- DAO (D-amino acid oxidase)
- PCLO (piccolo presynaptic cytomatrix protein)
- SLC17A7 (solute carrier family 17 member 7)
- SLC32A1 (solute carrier family 32 member 1)
- SV2A (synaptic vesicle glycoprotein 2A)
- SYN1 (synapsin I)

Further genes annotated to more specific terms (20):
- STX19 (syntaxin 19)
- NRXN1 (neurexin 1)
- CACNA1A (calcium voltage-gated channel subunit alpha1 A)
- NTM (neurotrimin)
- RIMS1 (regulating synaptic membrane exocytosis 1)
- NECTIN1 (nectin cell adhesion molecule 1)
- CACNA2D3 (calcium voltage-gated channel auxiliary subunit alpha2delta 3)
- NTNG2 (netrin G2)
- LRFN3 (leucine rich repeat and fibronectin type III domain containing 3)
- KCTD8 (potassium channel tetramerization domain containing 8)
- HCN1 (hyperpolarization activated cyclic nucleotide gated potassium channel 1)
- STX1B (syntaxin 1B)
- OSBPL2 (oxysterol binding protein like 2)
- LPAR2 (lysophosphatidic acid receptor 2)
- CPLX3 (complexin 3)
- CACNA2D1 (calcium voltage-gated channel auxiliary subunit alpha2delta 1)
- NTNG1 (netrin G1)
- ERC2 (ELKS/RAB6-interacting/CAST family member 2)
- OTOF (otoferlin)
- CTBP2 (C-terminal binding protein 2)

Identifier: GO:0048786
Synonyms: pre-synaptic active zone; presynaptic specialization
Parent terms: is a cellular anatomical structure; part of presynapse
Child terms with annotated genes: presynaptic active zone membrane (16); presynaptic active zone cytoplasmic component (6)
